Fibroid Tumor
Homo sapiens, DisGeNET, curated associations

UMLS: C0023267
Class: Neoplastic Process

Associated genes (6):
- ESR1 (estrogen receptor 1): score 0.40; CTD; 1 papers
- SMAD3 (SMAD family member 3): score 0.33; CTD; 1 papers
- SFRP1 (secreted frizzled related protein 1): score 0.31; CTD; 1 papers
- TSC2 (TSC complex subunit 2): score 0.31; CTD; 1 papers
- WNT5B (Wnt family member 5B): score 0.31; CTD; 1 papers
- INHBA (inhibin subunit beta A): score 0.30; CTD; 1 papers
